Gene list: GTEx Stomach 20-29 vs 40-49
Species: Homo sapiens
Database: Enrichr library GTEx Aging Signatures 2021
Set type: genes differentially expressed between older and younger samples
Resource: https://gtexportal.org/

Up-regulated or higher (250):
AADAC ACY3 ADGRF1 ADM2 AFM AGR2 AGR3 AKR7A3 ALDH3A1 ANKRD22 ANXA10 AP1M2 ARHGEF38 ARL14 ARX ASB11 ATP4A ATP4B AZGP1 B3GAT1 B3GAT1-DT B3GNT3 B3GNT6 B4GALNT2 BCAS1
BCL2L14 BHLHA15 BICDL2 BNIP5 BPIFB1 C1orf116 C1orf210 C9orf152 CA9 CAPN13 CAPN8 CAPZA3 CBLC CBLIF CCKAR CCNO CDH1 CELA3A CELA3B CFC1 CH507-42P11.6 CHGA CHIA CLDN18 CLIC6
CLPS COL2A1 COL6A5 CPA2 CTRB1 CTRB2 CTSE CXCL17 CYP11B1 CYP2AB1P CYP2C18 CYP2C19 CYP2C8 CYP2C9 CYP4F62P DEFB1 DNASE2B DUOX1 DUOXA2 EHF ELAPOR1 ENTPD8 EPN3 EPS8L3 ERLN
ERN2 ESRP1 ESRP2 FAM3B FAM3D FBP2 FCRL5 FER1L6 FGA FGB FGG FOLR1 FOXA1 FOXA2 FOXA3 FRMD1 FUT9 FXYD4 GATA4 GATA5 GATA6-AS1 GC GCNT3 GDF15 GGT6
GHRL GJB1 GKN1 GKN2 GNMT GOLT1A GP2 GPX2 GRHL2 GSTA1 HABP2 HAPLN1 HMGCS2 HNF1A-AS1 HNF1B HNF4A HSD17B2 IHH IQANK1 IRX2 IRX3 IRX5 IYD JCHAIN KCNE2
KCNJ16 KDF1 KIF12 KLHDC7A KLK11 LAD1 LCN2 LHX5 LINC00261 LINC01559 LINC02532 LINC02894 LIPF LIPH LIPM LOC100420119 LOC644090 LRRC31 LYPD6B MAB21L4 MAL2 MCIDAS MFSD6L MIR200CHG MNX1
MS4A8 MT1G MT1H MUC5AC MUC6 MYH13 MYRF MZB1 NKX2-2 NR0B2 OCLN ODAM ORM2 OVOL1 OVOL2 PALM3 PDILT PDZK1IP1 PGA3 PGA4 PGA5 PGC PHGR1 PIGR PIK3C2G
PKHD1 PLA2G1B PLA2G4F PNLIP PNLIPRP2 POU2AF2 PRR15L PRRT1B PRSS1 PRSS16 PRSS2 PRSS22 PRSS8 PSCA PTF1A RAB25 RAB26 RAP1GAP RASSF6 RBBP8NL RBPJL REG1A REG1B RFX6 RNF128
RORC SACK1E SALL1 SCNN1A SCNN1G SERPINA4 SHH SLC26A9 SLC44A4 SLC5A5 SLC6A19 SLC9A2 SLC9A4 SMIM11 SMIM22 SMIM24 SMPDL3B SOWAHA SOWAHB SOX21 SOX21-AS1 SPDEF SPINK1 SPINT1-AS1 SRMS
SULT1C2 SULT1C5P SULT1E1 SULT2A1 SYCN TCN1 TFCP2L1 TFF1 TFF2 TJP3 TM4SF5 TMC5 TMED6 TMEM125 TMEM171 TMEM238L TMPRSS2 TRIM50 TTC6 TUBA3C TUSC8 UGT1A6 UGT2B15 VSIG1 VSIG2

Down-regulated or lower (250):
ZCCHC12, RPL6P20, GPR52, ZNF559-ZNF177, ASB5, HAS1, KERA, POU1F1, GABRB2, NEFL, NKX3-2, LINC02405, BMP3, PCOLCE2, LINC02227, SELP, CAMP, CIDEA, ECEL1, ABCA12, CCR9, RGR, LINC00619, LINC00989, TAGLN3,
NRXN3, SMYD1, SLC7A14, CDH8, GDF5, CRHR1, DCLK1, LRRTM3, PCP4L1, CCL14, PCDHGC4, RWDD3-DT, ZIM2, LOC105373352, B3GALT5, RPL32P1, GGTA1, WFDC3, NGB, CASP14, BCL11A, SLN, MYH1, AQP1, PNLDC1,
LOC105377623, SH3PXD2A-AS1, DLX5, RPL24P7, HBD, CA14, RPL6P26, ADAMTS18, FXYD6, GRPR, NPPC, ALPK2, CH25H, LOC93429, NNAT, PLA2G2D, IL6, MYH6, SOX11, KCNF1, NEFH, DPYSL5, LINC02696, ZNF154, ADIPOQ,
GTF2A1L, DANT2, ETV3L, PSD, LOC283387, LINC01224, IGLON5, PNCK, ARHGAP31-AS1, LINC02891, CHRNA3, LOC375196, UNC13C, RPL17P21, CNR2, LINC00487, STAC, UBXN10, GPM6A, MAPK4, H4C11, PCDH15, SACK1D, POMC, PDZRN4,
HMX2, FAT3, HERC2P5, CTNNA3, LOC102725254, MTDHP3, FBLL1, ADGRG7, UMODL1-AS1, KLK5, SLC22A10, LINC00867, COL21A1, KIR3DL2, TRPC4, FRRS1L, LOC105373496, HMX3, LINC00923, RNASE7, CRHBP, ALX4, GLIS2-AS1, C1QTNF4, SOX1-OT,
SHISA7, SOCS3-DT, CR1L, ANKRD55, RPL7AP22, WFIKKN2, LMNTD1, KRT2, GPC5, STON1-GTF2A1L, LRRC10B, FGF10-AS1, KLHL34, FBN3, LINC00567, EDN3, PCA3, ANTXRL, CRISPLD1, MB, LGSN, NKAPL, PHOX2B, NOC2LP1, AK8,
ODAD2, CXCR5, CNEP1R1P1, TENM1, NIPAL4, LINC00639, OTOGL, JAKMIP2, CALCA, LINC01907, RPSAP7, SEPHS1P6, SMPX, NALCN-AS1, ATP2B2, MEOX1, LINC02188, ACKR1, U2AF1, LINC01605, PLPPR5, UNC45B, GRIK1, LOC100421569, TMEM252,
CCT8L1P, NPC1L1, NXNL1, NRXN2, KCNIP1, TRIM80P, PRND, CPZ, EPHA7, DYNC1I1, KCNA5, DCT, LINC02432, SLC18A3, MESTIT1, RPL17P15, SDR9C7, PYURF, GABRA3, GRID2, TMEM196, KCNA1, DRP2, S100A5, ANKS1B,
AKAP6, MLNR, FILIP1, MMADHC-DT, SNCB, LINC00484, VWA5B1, SELE, TAC3, CEBPE, ADRA1D, BCAN, NGF, CSF3, PNMA5, IGSF5, LINC02268, CACNG7, NKAIN2, HAND2-AS1, PDCD6IPP1, TTTY10, MYL1, LRRC3-DT, CALN1,
WIF1, LINC01987, ENTREP2, PIRT, IL31RA, TACR1, LOC101928731, TAC1, IQCJ-SCHIP1, PI16, SIX2, NPTX1, ALK, HLA-DQB2, TH, TTLL2, ZNF157, RPL17P43, CAMK1G, SHISAL2B, ELAVL3, SNAP91, EPHA6, FEM1AP2, ART3
